morphogenesis of an epithelium (GO:0002009)
Caenorhabditis elegans, WormEnrichr library Coexpression Predicted GO Biological Process 2018

Set type: genes predicted for the term from their co-expression with genes already linked to it

Genes (200):
aat-3, afd-1, ajm-1, alg-1, apa-2, apb-1, apl-1, aqp-2, ark-1, asd-2, atf-2, atgp-1, B0198.3, blmp-1, C17H11.6, cam-1, cbp-1, ccep-290, cdh-3, ced-11, ceh-20, ceh-27, ceh-34, ceh-6, cfi-1,
chd-3, clec-78, cnt-2, coh-1, col-121, col-76, col-99, crb-1, csk-1, cst-1, cwn-2, D1005.2, daf-1, daf-19, ddr-1, dep-1, dgn-1, dlg-1, dpy-17, dpy-22, dpy-27, dsh-1, dys-1, ebax-1, ebp-1,
efn-2, efn-4, egl-27, egl-30, egl-44, egl-46, epi-1, etr-1, exc-4, exc-7, F14B4.1, F43B10.1, F47G4.4, fmi-1, frm-2, ftt-2, gap-2, gck-4, gei-4, gex-2, gid-2, gldi-7, gpb-1, grdn-1, ham-2,
hbl-1, hlb-1, hmp-1, hmr-1, hst-3.2, ina-1, jac-1, jmjd-3.1, kal-1, klc-2, klp-20, lam-2, lat-1, ldb-1, let-4, let-526, let-60, let-653, let-711, lgl-1, lin-17, lin-59, lit-1, lrch-1, lrp-2,
mab-20, madd-2, magi-1, mbk-2, mel-11, mig-1, mig-10, mig-13, mig-15, mig-6, mls-2, mrck-1, myrf-2, nab-1, nhr-25, nid-1, nsy-4, pac-1, par-1, pat-4, pdi-2, peb-1, pha-4, phkb-1, plx-1,
plx-2, pop-1, pqn-80, pros-1, ptp-3, ptrn-1, R09E10.5, rab-11.1, rgl-1, rhgf-2, rho-1, rin-1, rpm-1, rrc-1, sam-10, sax-3, sdn-1, sdpn-1, sec-16A.2, set-16, shn-1, slo-1, sma-1, sma-9, smp-1,
snf-1, sor-1, sox-2, spc-1, sqt-3, src-1, ssl-1, sup-12, sup-26, sup-37, syd-1, syd-2, syg-1, syg-2, sym-2, T04B8.5, tbc-13, ten-1, tln-1, tlp-1, toca-1, tol-1, tsp-14, ttx-1, tub-2,
twk-11, unc-129, unc-130, unc-16, unc-33, unc-34, unc-40, unc-44, unc-5, unc-50, unc-53, unc-6, unc-70, unc-73, unc-83, unc-84, vab-1, vab-3, vav-1, vps-50, Y67D8C.9, zag-1, zfh-2, zfp-1, zoo-1
